Set: HNRNPK
Organism: Homo sapiens
Source: Harmonizome dataset Hub Proteins Protein-Protein Interactions
Set type: hub protein
Association: protein-hub protein associations from aggregated protein-protein interaction data
Measurement: association by data aggregation
heterogeneous nuclear ribonucleoprotein K. This gene belongs to the subfamily of ubiquitously expressed heterogeneous nuclear ribonucleoproteins (hnRNPs). The hnRNPs are RNA binding proteins and they complex with heterogeneous nuclear RNA (hnRNA). These proteins are associated with pre-mRNAs in the nucleus and appear to influence pre-mRNA processing and other aspects of mRNA metabolism and transport. While all of the hnRNPs are present in the nucleus, some seem to shuttle between the nucleus and the cytoplasm. The hnRNP proteins have distinct nucleic acid binding properties. The protein encoded by this gene is located in the nucleoplasm and has three repeats of KH domains that binds to RNAs. It is distinct among other hnRNP proteins in its binding preference; it binds tenaciously to poly(C). This protein is also thought to have a role during cell cycle progession. Several alternatively spliced transcript variants have been described for this gene, however, not all of them are fully characterized. [provided by RefSeq, Jul 2008] (NCBI Entrez Gene Database, 3190)
Link: http://www.ncbi.nlm.nih.gov/gene/3190

Genes (184):
RPS23, YWHAZ, RPS20, HNRNPK, HSPD1, PRMT2, EGFR, PSPH, MAPK10, HMGB1, FASTK, EIF4A3, ACAT1, LYN, TCEA2, HNRNPU, PRDX3, ALG1, RBMX, TBP, NONO, ACADL, PCBP2, RPS8, RBM7,
ESR1, XPO1, NEDD4, RPS3A, GZMA, NCK2, DEAF1, UQCRFS1, EIF4A2, EIF5A, ENO1, ITK, EXOSC7, RPSA, ERO1A, ACTG1, MAD1L1, UBC, GFAP, GABARAPL2, CDK2, TOB1, TRIP13, RPS4X, DDX17,
HCK, TARDBP, HNRNPL, EEF1A1, DDX1, GTF2I, GRB2, H1-2, PRKCE, CSE1L, GABARAP, CDK1, RPS19, RAVER1, RPL22, MAP1LC3A, FYN, RPS5, UQCRC2, CCS, RBM41, SLC2A4, MAPK3, RPL31, NPDC1,
SAFB, EMD, DDB1, ANXA2, PLA2G6, DDX5, DDX39A, PRMT3, RPL37A, RBM42, IQGAP1, HNRNPA1, PCBP1, CSK, RPL9, APBB1, ACTB, VAV1, RPL23A, MAPK8, RPL11, RPS2, KHDRBS2, TPI1, RBM25,
MORF4L1, C1QBP, RPS3, SF3A2, SRSF3, MEPCE, ARRB2, NDRG1, MRGBP, SRC, SKP1, MIF, SUMO2, DIDO1, PRKACB, TOP1, MAP1LC3B, S100A6, RPS18, TCERG1, HSPA8, S100A11, DDX52, TP63, SERBP1,
PFKL, PRPF40A, KHDRBS1, CCT5, ATP5F1B, EIF4A1, DDX46, ALDH2, WBP4, YBX1, SREK1, RPL13, MORF4L2, MYC, PIN1, CARM1, NIBAN2, NFAT5, WWOX, UBE2I, SORBS3, GRAP2, DDX3Y, CDK9, GABARAPL1,
MAPK13, CAPZA2, PUF60, CNNM3, CLASP1, API5, RPS14, CSNK2A1, PCBP3, GFI1B, RPL28, RAF1, RPL30, H3-3A, HSPA9, KHDRBS3, PITX2, PTBP1, ARRB1, RPS25, PRKCD, CEBPB, PRMT1, HNRNPH1, RPL23,
EIF3E, GZMK, QKI, ATP5F1A, SH3GLB2, ARF1, PARP1, GCN1, MATR3
